Organism: Homo sapiens
Source: Enrichr library Rare Diseases AutoRIF Gene Lists
Set type: genes associated with a disease
Resource: https://amp.pharm.mssm.edu/geneshot/

Genes (110):
ABO ADA AGA APCS APP ARID1A ATM BAX BCL10 BCL2 BCL6 BCR BOLL BRAF BTK C3 C5 CAD CASP3 CASP8 CAST CD14 CD19 CD2 CD200
CD22 CD24 CD27 CD34 CD38 CD4 CD40 CD5 CD52 CD55 CD59 CD70 CD79A CD79B CDA CDKN2A CIC CRP CSK CXCL12 CXCR4 DAO EFS EGFR FAS
GAL GALE GAN GPI HAS1 HAS2 HCK HLA-A HP IGHV3-23 IL6 IRAK1 IRAK2 IRF4 ITCH KIT LAT LEPR LPL LYN MAG MAL MALT1 MARS1 MMUT
MSC MTOR MUC1 MYC MYD88 NODAL NOTCH2 PAX5 PI3 PNP POLE POMC PRDM1 PRKN REN SCT SDC1 SERPING1 SP1 SRC STAT3 SYK TNF TNFAIP3 TOP2A
TP53 TRAF3 TST UCHL5 USP14 VEGFA VWF XBP1 XK XPO1

Gene set: Waldenstrom macroglobulinemia
